DGIdb Drug Targets 2026
Organism: Homo sapiens
Source: Harmonizome
Sets of proteins targeted by drugs by data aggregation

## COMPOUND 87 [PMID: 20942471]
Genes: NOX4

## QUINOLONYL-OXAZOLIDINONE ANTIBIOTIC DNV3837
Genes: PDF

## COMPOUND 10 [PMID: 34279934]
Genes: PTGS2

## ISOCARBOXAZID
Genes: MAOA, MAOB, CYP1A2

## IMC-GP100
Genes: PMEL, CD3D, CD3G, CD3E

## 4-CL-CINNAMOYL-C[DCYS-4PAL-DTRP-ORN-VAL-CYS]-HIS-AMIDE
Genes: UTS2R

## MOTILIN-(1-13) (HUMAN)
Genes: MLNR

## 8-HYDROXY-7-IODO-5-QUINOLINESULFONIC ACID
Genes: KAT2A, VDR

## COMPOUND 35 [US12091406]
Genes: KAT6A

## CLINDAMYCIN
A carbohydrate-containing antibiotic that is the semisynthetic derivative of lincomycin, a natural antibiotic. (Chemical Entities of Biological Interest Ontology, CHEBI_3745)
Genes: HLA-B, CYP3A4

## DATOPOTAMAB DERUXTECAN
Genes: TACSTD2, EGFR, TOP1

## ICA-105574
Genes: KCNH1, KCNH2

## M-1095
Genes: IL25, IL17F, IL17A

## COMPOUND 20J [PMID: 38564512]
Genes: MKNK1, MKNK2

## PLAZOMICIN
Genes: MRM2

## ACACETIN DIACETATE
Genes: HSD17B10, CYP3A4

## ETICLOPRIDE
Genes: DRD4, DRD3, HIF1A, DRD2, CYP1A2, CYP2D6

## AMYLIN
Genes: CALCR

## CALCITONIN SALMON
Genes: CALCR

## COXSACKIEVIRUS A21
Genes: CD55

## MRS2603
Genes: P2RY13

## INSULIN TREGOPIL
Genes: INSR

## MRS4062
Genes: P2RY4

## COMPOUND 34 [PMID: 20409708]
Genes: GRM2

## (±)YM796
Genes: CHRM1

## [125I]CXCL11 (HUMAN)
Genes: CXCR3

## GSK-2647544
Genes: PLA2G7

## AESCULIOSIDE IIB
Genes: TOP1

## TESAMORELIN
Genes: GHRHR

## NALOXEGOL OXALATE
Genes: OPRM1

